Gene list: microvillus membrane
Species: Homo sapiens
Database: Harmonizome dataset GO Cellular Component Annotations 2025
Description: The portion of the plasma membrane surrounding a microvillus. (Gene Ontology, GO_0031528)
Link: http://amigo.geneontology.org/amigo/term/GO:0031528
Set type: cellular component
Association: gene-cellular component associations from curated gene annotations
Measurement: association by literature curation

Genes (14):
AMN, CDHR2, CDHR5, CUBN, ITGAV, ITGB3, NHERF1, PDPN, PODXL, SLC38A4, SLC6A6, SLC7A5, SLC7A8, SYTL1
